# regulation of cytokinesis, actomyosin contractile ring assembly

Organism: Danio rerio
Source: Gene Ontology annotations
Aspect: biological process
Evidence codes: IEA electronic annotation

Any process that modulates the frequency, rate or extent of cytokinesis, actomyosin contractile ring assembly.

Genes annotated directly (1):
- ect2 (epithelial cell transforming 2): involved in, IEA

Identifier: GO:2000431
Synonyms: regulation of contractile ring assembly
Parent terms: is a regulation of cytokinetic process; is a regulation of cellular component biogenesis; is a regulation of actomyosin structure organization
Regulates: regulates actomyosin contractile ring assembly
